# UACC-893

Organism: Homo sapiens
Source: Harmonizome dataset Klijn et al., Nat. Biotechnol., 2015 Cell Line Gene Expression Profiles
Set type: cell line
Association: gene-cell line associations by differential expression of gene across cell lines
Measurement: gene expression by RNA-seq

High expression (1123):
GSDMB, ADCY5, FBF1, TMEM94, TSEN54, SAP30BP, ACOX1, CASC3, LOC100505620, MSL1, TEN1, SMIM5, MED24, MRPL38, RECQL5, WIPF2, CASKIN2, WDR97, WBP2, THRA, TEN1-CDK3, RNF31, LLGL2, SGSM2, GALK1,
RHPN1-AS1, SYT12, CLUH, PSMD3, SMYD4, TIGD2, NOP9, ORMDL3, CDK3, MYO15B, APOOL, PSME4, MARK2, MESP1, SPTSSA, MIR4728, CDC6, TRIM65, PSMB5, H3-3B, ESPN, GRB7, ZSWIM4, SOX13, PPP1R9B,
TMEM132A, TSKU, ZNF710, WAC, GPR156, CDK12, IP6K2, MT-TV, CCNO, ULK1, BSCL2, VPS37C, RARA, EFNA4, CNOT12, TTC23L, DPH1, STARD3, CIDEB, NEDD8, NEDD8-MDP1, RAPGEFL1, DOP1B, CUEDC1, NR1D1,
LRSAM1, MIR9-3HG, SLC22A23, AP1G2, CRABP2, UNK, DTX4, PCAT6, ADAM15, MMP15, PRSS8, ERBB2, KHNYN, OVCA2, GRAMD2A, MED1, SNRPGP15, RAB43, C14orf119, ZNF341, NGDN, KCTD21-AS1, EMSY, BICRA, TMEM135,
UBAP1, TCAP, SLC9A5, APEX2, MGAT4A, DYNLL2, PEX11A, ST3GAL1, OBSL1, ANKRD42, SEC16A, MIR762, SERHL2, H3-5, KCTD21, CRACR2B, LRRC75B, FZD4, TP53I11, MIDN, TACO1, TRIM62, SERHL, SLC45A4, MPHOSPH6,
RNF208, OSBPL2, MPP3, CDC42BPG, PADI2, TSPAN13, LOC100506235, MNT, ARFGAP1, ATXN1, SNAP47, IDH2, GRHL1, LINC01278, NUBPL, TMEM86A, RNF114, RPA1, PSAP, FAM174B, PRORP, PRPF40B, DLG5-AS1, SRP54, ZNF774,
TINF2, BCL7C, MYORG, SUSD2, BAIAP2-DT, GDPD5, LOC100505666, FOXP4, UQCRC1, ARHGEF19, CRAMP1, LGALS8-AS1, FAM227A, PNLDC1, EPHB4, UCP2, WWOX, H2AJ, THTPA, CAPS, B3GNT7, DLX4, TRIM47, METTL16, SLC6A16,
MKS1, GOLGA3, BAZ1A, CHAD, ICOSLG, NOL3, MDK, GALNT7, DCAF11, CCDC47, CYB561, MRPL55, CAMK2N1, BRD3, EVPL, PDXDC2P, EFNA3, LOC100128908, EDARADD, HECTD1, DAD1, TBC1D9, MIEN1, SMG6, NECTIN4,
LOC100507634, GFOD2, HTATSF1P2, GOLGA2, LY6E, CDH3, RGL2, ADCK5, STX6, GRHPR, PAFAH1B1, TCF7L1, PSCA, BAHD1, SOS1, EAPP, TULP4, CHD8, PSMA6, VEZF1, SEMA3F, SURF1, DLG5, PGAP3, ARFGEF3,
LAPTM4A, GORASP2, SDR39U1, KNDC1, ARRDC1, CANT1, EPN3, ZFPL1, ACSF2, EGLN3, MED23, SHARPIN, MTND2P28, SCPEP1, PGBD2, RALGAPA1, CIRBP-AS1, KAZN, RAB30-DT, CACNB3, CACFD1, SMARCD2, DBNDD1, LYPLA2, KDM5B,
NOD1, METRN, ARHGAP5-AS1, MIR4641, ACER3, CREBZF, KIAA1217, TM7SF2, FAM89B, NDUFAF6, LOC100133331, RPP38, DHTKD1, RHPN1, ACSL1, MALAT1, SYDE2, ZSCAN2, G6PD, MAPKAPK2, HARBI1, EGF, FAM241B, SMCO4, ZNRF1,
ZFHX2, FHOD1, SLC29A3, MTG2, CDR2L, NHERF1, MAGED1, LOC100506486, NECAB3, TSC22D3, CPE, ACE, CRIP1, OSBP, EPB41L5, HID1, PRR5-ARHGAP8, CACNA1I, LOC729737, ZNF329, PFKFB3, GALNT6, SDC1, PLEKHB2, SIDT1,
WDR26, PACSIN3, LOC100131373, FOXO6, GMPR2, AKR1A1, C20orf144, LRRC20, GREP1, AAMDC, XYLT2, DDX42, SUOX, ACTL10, NME6, PHYH, NFIA, RRP7BP, DLG3, MGC15705, GRID2IP, FAM219A, CDYL, NUDT2, MFSD2A,
ESRP2, ABCC11, FHDC1, TMEM51-AS1, ELMO3, FGD5, NGRN, PLEKHM1P1, ENPP1, MARVELD3, LRRC37A6P, CREB3L1, IMPDH1, ACIN1, SERINC2, EMC9, TAF4, BPHL, DCST1, CCDC6, CNNM4, TLE6, TLE2, BLVRB, LDLRAD1,
LGALS8, ADIPOR1, HNRNPUL2-BSCL2, FAM177A1, IGSF9, GRINA, TMEM63A, FLAD1, KLHL25, LOC100130548, LOC100134822, ABCC3, YTHDF1, RAP1GAP, WAC-AS1, TPD52L1, FCSK, SRGAP3, MTHFSD, ARL8A, SLC29A4, SLC9A1, SPRING1, SCFD1, PPT1,
SLC66A3, NDUFC2, MTA3, WNT9A, PHAF1, CFAP126, CRIP2, HEATR5A, PLEKHB1, TOB1, GFM2, RAB1B, MTRNR2L2, HES1, EPAS1, GLUL, ACP2, NDUFC2-KCTD14, PLCH1, ELF3, RRP7A, SLC22A1, EEIG1, ABHD4, STRADA,
RNF121, SPINT1, BLVRA, LOC100129104, HAUS4, MFAP3L, TBC1D8, CBR4, TEX2, LOC643770, TSPAN9, ALDH3B2, ECH1, NUMA1, DCST2, STX3, NUDT4, SDHAF2, RABGGTA, RTN3, ANKRD13D, DCAF7, AMZ2P1, THEM6, PBXIP1,
KLHDC2, GSK3B, USP35, STARD10, FBRSL1, MAP7, PEX7, ME1, TSPAN15, PFKFB1, KRABD3, PCTP, HACD2, ABCB9, CLSTN1, LILRB3, SACK1E, ARHGAP12, RHPN2, TRPT1, MAP3K10, LOC100130093, JMJD4, ETV3, C1orf159,
CSRNP2, LOC284009, ZBTB46, RAB6A, NT5C2, APP, ODF2L, CD24, IFT140, ARF1, GDPGP1, DTD2, LSM14B, SLC45A3, ATP2C2, CDH24, CASZ1, TMEM63B, RSF1, C1orf35, ZNF350, CPS1, CRAT, PATZ1, ATOSB,
INPPL1, PANX2, MRPL49, ARHGAP39, ABCD1, PIGF, FASN, DEGS1, CREB3L4, MROH1, MYO7A, GGCT, GPC2, PRDX5, RHOV, CHMP6, BAMBI, FBH1, LOC150776, ZNF467, LARGE2, PPP1R3D, MYO6, MYLIP, ARAP1,
GRIN1, SYT7, ATOSA, SCNN1A, LAPTM4B, SLC5A6, ZNF19, HDAC11, DNAJC4, ZBTB7B, ATMIN, AIF1L, SLC29A2, ANK3, SLC35C1, ZNF766, LMO4, PLA2G4C, SDHC, PHEX, FLYWCH2, ZNF235, SATL1, MEGF9, LOC100506282,
GPR157, ZNF579, SPICE1, AMBRA1, HSPA1L, COIL, GDPD1, ANKRD23, ARMCX5, GOLGA6L5P, IDH1, TRIM3, SLC25A18, LINC00910, SLC39A7, ZFP41, BCL6, MRPS23, VPS37B, MED17, RNF144B, SLC4A11, ADCY6, NME3, HSF4,
ARHGAP1, MROH6, FAAH, EIF1AD, GSDMA, PITX1, YBX2, TJP3, TRAPPC9, EXOC3L1, MIR1282, SEZ6L2, SLC13A3, HEBP2, TPRN, LOC100129484, SAP130, RASD1, TOX4, PIK3C2B, MSI2, SLC66A1, SEC61A2, GUK1, CCDC81,
INPP5J, TPRG1L, AKT1, ELOVL5, MTMR4, GFUS, NAPRT, GCNT7, SSPOP, ZFTRAF1, JARID2, PPP1R16A, ENAH, PLEKHF2, TRIM11, TACR2, SPG7, TFAP2C, H2BC8, B4GALT5, FMO5, CISH, SLC29A1, WDR24, ZNF32,
DHRS4-AS1, MIR3615, SSH3, SLC15A2, TRPC4AP, KLHL31, TANC2, ARAP1-AS2, ABCC5, LTN1, CCNJL, ZNF687, OXA1L, CLSTN3, UNC13D, USP6NL, SAMD12, DNAJC30, LINC00999, NBEAL2, HDHD3, LOC100132287, IWS1, MIR4639, KLHDC9,
RNF103, TMEM179B, HPX, POLG2, SCYL1, LOC728975, PPM1L, IST1, TMEM184B, PCMTD1, MAP3K5, PDGFB, TESK1, REPS1, LOC100288778, NVL, ITFG1, GRB2, SS18L1, URB1-DT, FOXO4, LRRC1, URGCP, NCKIPSD, GUCA1B,
STRN3, SUDS3, COPG1, TP53INP2, PTGES, PSKH1, LINC01347, AGAP1, LSMEM1, ETV3L, SMPD2, KLHL35, ZNF233, XKR9, ZNF704, TMC6, KIFC2, RAB11FIP3, CLBA1, SRP14, PLEKHG4B, ZNF615, MYLK3, PNPLA2, SH3BP5L,
SYBU, MGST3, GABARAPL1, PFKL, FOXH1, PC, BSDC1, LOC100505942, NDUFS2, MAGED2, KALRN, DUSP8, RNF187, TRAPPC14, HILPDA, TBX19, NDUFB4, SERPINI1, PPP1R37, SNN, CREG1, ZNF707, ANKRD50, PDE4B, UBQLN4,
ZBTB5, CFAP206, FAR2, SERTAD3, CLU, TUBB3, ABRACL, B3GALT4, TEX9, CFAP45, PACS1, PAFAH2, LRRC59, MTRNR2L8, HSPA1A, DUS2, DMPK, PDXDC1, MACO1, BRWD3, LOC100652972, TMEM150A, CLMN, EIF2AK3, SPATA2L,
GNG3, GUCD1, RAB6B, SHISA5, ZNF408, TKFC, EXD3, N4BP3, PCK2, SLC26A11, PTK2, ZNF821, COQ9, TESK2, HIKESHI, IRX5, TAF1A-AS1, YPEL2, IER5L, SRCIN1, RANBP10, RREB1, RGL3, C9orf163, SPRY1,
ZNF503, FTX, CCDC87, KDM7A-DT, SLC50A1, NARS2, HARS2, MT-TP, DEF8, LCMT1, ZFYVE19, STRN, AIFM1, FAM110A, TIGD3, LRP10, RAPH1, WNK2, LINC00630, MKNK2, PRSS27, PRCP, YIPF1, TEAD3, MUC3B,
PTPRF, FLJ22184, ARMC1, LOC100129215, ATP6AP1, FAM13A-AS1, GALE, PLXNA3, BCAM, SP6, CPTP, DNAJB13, SHB, RHOB, MT-TR, MIR4701, EIF4EBP2, ASB13, GSDMD, TMX2, FAM13A, TTC21A, CEP95, BICDL1, OCLM,
CCNP, TPCN1, ACKR2, SH3RF1, NTN4, ERN1, ZHX2, ARHGEF17, MIA3, RPP25L, UBE2Q2P1, CLPB, FUT2, SRPK3, LOC100131132, HSD11B2, PLEKHA6, TOP6BL, DNAJC1, VDR, PRKCD, TSR2, SYNE4, SELENOP, RNF11,
YME1L1, DNAJC5, MATCAP1, MORC4, SLC4A8, TTYH1, RFTN1, NKAIN1, MEX3A, PLEKHH3, TSR1, ROGDI, SETD7, YIF1A, LOC100506606, CPT1A, EBLN3P, RAP2C, CD164, SMG8, C20orf204, BCAP31, LINC00265, LMBR1L, TNRC18,
ZBTB42, CCDC17, PTAFR, GDPD3, TUT1, SLC52A2, PKD1L2, PCP2, ARMH1, HIVEP1, CBX4, PSMA7, ZNHIT2, AKAP1, LOC100129216, ZNF7, DNMT3B, COPB2, MCCC2, RANBP9, SIX5, AQP6, CCDC7, HS6ST1, LRATD2,
ARID4B, ADGRB2, CDK5RAP1, AKAP13, S100A16, GARRE1, ZNF880, TMEM45B, TRPM4, ARRB1, ETNK2, LOC441124, ARHGEF16, LRPPRC, LOC100506207, SNORA8, PBX1, ALDH4A1, MEGF6, UBN1, KREMEN2, SERF2, SAMD14, ADORA2A, RELT,
RASGRF1, SELENBP1, TUFT1, GCH1, PIERCE1, NRIP1, H2BC6, ZDHHC7, PXYLP1, CCDC152, ADRM1, DHRS3, RBM23, PHLDB3, SYVN1, SMAD1, GMEB2, TMEM263, KNOP1, NAXD, ACOT13, TMX2-CTNND1, SECISBP2L, EGLN2, RALGDS,
RNF39, CAMSAP3, DAPK2, SETD1B, ZNF552, TEAD2, ZNF496, MRPL46, ABHD11, PCSK4, DNAAF3, CORO2A, SNORD73A, ATP6V0D1, GPR137, MUC3A, TMEM177, UQCC4, RAET1E-AS1, IFITM10, PANX1, FBXL22, LOC100288069, SPNS2, LRP5L,
MT-ND4L, GATA2, MYCL, NOXA1, LOC100129361, CERS4, SNORA59A, KDM6B, CTXN1, KRT7, ANXA9, MTRNR2L1, TMEM238, ACBD3, MPZL1, CCS, RAB30, ARL13A, SYTL2, PPM1B, FAM171A2, HECTD4, MAP4K2, ZBTB45, BCL2L11,
FADS2, MED13, SASH1, SLC37A1, RTL8A, GALT, CTNND1, POMT1, C9orf152, SCYL3, PTGS1, ABCA12, ATP5F1C, CBR3-AS1, ITPKC, ACHE, SLC48A1, NIT1, ERLEC1, CHD5, METTL25B, KMO, RABAC1, MGST1, USP3,
DNMT3A, DDR1, LINC01128, SLC25A29, LOC145837, TBC1D24, MED19, HAGH, C2CD2, ZKSCAN1, COLEC11, PIK3R3, MLF1, GALK2, TNFRSF18, ARPIN, PREX1, FLOT1, ZDHHC5, ETHE1, TCEA3, MPP7, RCE1, GSTA4, DYNLT1,
SGSM3, NADK, ZCCHC2, PHF8, NMRAL1, DAP3, MIR4707, HTR7P1, CAPN5, RAB40C, SH3PXD2B, VMO1, PDZD2, RPP38-DT, SAR1A, NME4, HSPA1B, CCDC13, LAMTOR1, KCNK6, PTRH1, CDC42SE1, IQCE, DEDD2, ZNF222,
PPFIA1, IER5, ZNF695, GPR107, S100A14, LINC00641, PNKD, MUC6, TSPAN1, SUCO, SLC25A10, ZNF217, GRAMD4, PPP1R10, KIAA0513, C19orf47, UNC45A, ALKBH6, USP53, RIPK4, RCOR2, ASAP3, MSRB2, ADORA2A-AS1, QPRT,
SLC25A45, RIPOR1, TTC39A, GIPC1, LDLRAP1, TRAF3IP2, BRD3OS, ABCC4, TMC7, IGSF8, GPR137B, PRICKLE4, FPGS, PTPRU, FER1L5, GAB1, GPAA1, PRKCZ, RAB29, DDI2, MT-TC, SMPDL3B, LSR, SEC24B, MT-TK,
CSTF1, BMF, FADD, IL17RE, GEMIN8P4, FBXO34, HEMK2, L1CAM, PSMD4, ABHD16B, FTSJ3, GAB2, RAB25, SPIDR, LOC284600, ZNF613, CHML, FSIP1, TTC9, ARHGDIB, RASL11A, NMB, ADM2

Low expression (476):
ZNF639, RNF2, CAPZA1, TLCD3A, SPOP, NUP88, TMEM243, LRRC75A, TAPT1, KCTD9, SNHG29, GRK5, AFG2A, STRIP1, RBM43, ZNRF2P1, NUDT6, SMARCC1, BBX, SLBP, FBXO48, NUFIP2, CSDE1, ICA1L, DGKH,
KPNB1, PPP3CC, LINC00997, XPO6, PSMC6, DHX30, PLPP1, ARMC6, CUL1, WDR3, YWHAE, MOSMO, ATP11B, SLC35D1, SLC25A42, PPP6R2, GNAI3, NCOA1, DNAAF10, DGKE, CHRNA3, PHF10, BCAS2, RNF170, RAB27A,
DCTD, KIAA1586, EGLN1, RAP1A, NRGN, ATP5MC1, PXK, HLA-G, ST7L, CHRNA5, CTBP1, WDR77, SEPTIN11, RSBN1, PURA, SPAG17, GLOD4, DENND6B, LONRF1, ATP5PB, BCOR, RBBP8, STXBP3, SIKE1, JAM3,
TIMCC, NTAQ1, GEMIN2P2, AK3, PRPSAP2, HACL2, CLCC1, SACS, PPP3R1, PRMT3, LOC100132215, SUPT6H, NEK3, RAVER2, TFDP1, LOC100130691, ADCY3, AP4B1-AS1, PRPF38B, EDRF1, AP4B1, SPAG5-AS1, PCGF5, MOSPD2, CDC27,
BLTP2, GTF2H1, THAP1, PTPN9, TIMM22, DDX20, TTF2, MIR423, APLF, TRAF3, NAB1, BACE1-AS, SLC25A20, DET1, VPS54, SPDL1, ZFYVE9, PNO1, AGO4, DIMT1, DCLRE1B, UXT, UXT-AS1, RPS6KA3, G3BP1,
C11orf16, DPY19L2P3, CTBP1-AS, DYNLL1, ATAD2, PPWD1, LDHA, SNX2, INTS6L, ZDHHC8, AP3M2, FNTA, HOOK3, POFUT4, GNB5, CEPT1, IFI27L2, SMC3, PQBP1, PAX6, DNAJC25-GNG10, SDF2, SNX7, AKAP10, NCOR1,
ASRGL1, CST3, TBC1D25, STAT5B, HYCC1, APPL1, BORCS7-ASMT, ARL6IP6, DNMBP-AS1, DOK1, DPY19L2P2, AVEN, CENPK, ASB14, BLOC1S2, CYP20A1, EHBP1, EIF3IP1, MYH15, ASNSD1, MTCL1, PCBP1, PMAIP1, STAG1, TEX261,
CDC16, ANKRD19P, TRAK1, EIF3CL, NFU1, LOC644762, SIMC1, WASF1, SHLD1, KEAP1, MIP, SARS1, TMEM64, HNRNPA1L2, ALX3, DENND2C, ELP3, ATG12, NOC3L, MMP24, B9D1, CENPV, RPL23A, LCORL, MED14,
BICD1, VKORC1L1, LYRM7, STYX, SLF2, UBR7, RPL15, TATDN2, FGF2, SLC9A6, RUMY2, ERCC6L2-AS1, TUT4, ACTR2, CCT4, RBBP7, PALS2, ZC3H14, FAM216A, ZNHIT3, RYR3, AGPS, SNAP29, STARD7-AS1, C8orf44-SGK3,
MFAP4, ST6GALNAC4, NOP16, RCN1, GSTO1, SNX25, AP1S2, MEIOC, NSD2, MIR4741, KLHL23, GNG10, SNHG6, RAB11FIP2, PCGF1, IPO5, LOXL3, TMEM74B, ICAM5, GFOD1, C5orf15, TAOK1, ZNF41, MPP1, ZBTB1,
MTHFD1, CRLF3, VDAC3, DPY19L1, STK24, PHOSPHO2-KLHL23, ZDHHC2, GABPA, PAPOLA, GXYLT2, ELAC1, PGBD1, PTPRB, GPSM2, TMEM11, ING3, CCNG1, HLA-H, WDR36, WDPCP, SLIRP-OT1, CIBAR1, NPM1, IFT57, LINC02693,
SGK3, TACC3, GUF1, LSM12, TXNRD3, CDC23, SLC9B2, POU5F1, INAFM2, HNRNPA3, PSMA5, ZSCAN16-AS1, FKBP5, DPYSL2, AKAP5, MARCHF3, PCNX4, FABP5, NOP14, TRMO, SH3KBP1, CD58, XPO1, ELP4, LOC257396,
RBM22, IFI27L1, KXD1, ASH2L, RPS23, ZBED8, GBE1, KRABD4, TAF4B, NAPEPLD, HLA-F-AS1, SERBP1, BLMH, ZDHHC20, B3GLCT, NCAPG, SKA1, HOXA5, CKAP2, UIMC1, LOC100508408, ORMDL1, FANCB, ELAC2, HLA-A,
LAMTOR5, PM20D2, DDX39A, RPP30, RPS13, MAEA, IGIP, USP22, ZDHHC6, PPP4R4, RPS9, NUP35, ANP32E, TBC1D1, E2F8, NHEJ1, LOC100133091, SUV39H1, SNORD49B, DDX10, MBIP, FAR1, BCL7B, BORCS7, CYP4V2,
RXYLT1, ELP5, ERO1A, FKBP1B, CDC25C, DCTN1, DUSP7, IMMT, WDR47, PKD2, SLC7A1, PSTK, LETM2, MALINC1, PRNP, A4GALT, LRP2BP, STX8, RBM3, LRRC17, SMC4, KIF11, DTD1, TMED6, TEX10,
DDX52, RAD17, DLL3, BAG4, ATF1, XPA, GEMIN4, MYLK4, NMI, UTP6, FBXL13, MTREX, UBA6, ARHGAP19, ATF2, GEMIN5, B4GALT6, CDS2, CCDC192, TOP2A, LYSMD2, NFYC, MSANTD2, SPATA24, C10orf143,
LRIG2, PAICS, LONP2, DUSP11, NOL11, PWWP2A, EEF1B2, RDH5, EIF3C, ZBED11, NMT2, LINC01560, UBE2D2, RPAIN, LYAR, GOLGA7, SLC16A1, UBE2Z, CATSPERE, PPARA, GTF3C1, HABP4, RBM27, NT5C, C22orf23,
TAF15, MSH3, TMEM220, SPECC1, UBE2B, SNORD65, ERP44, CWC25, TRIM23, INPP5K, NRAS, SLC16A1-AS1, MYBL1, EEF1AKMT2, SAAL1, NUP50, ELK1, MAN1A2, AATF, RPL23, CLTCL1, DNAJC7, KATNAL2, ARB2A, ZDHHC13,
ZKSCAN8, GTF2H2C, POLA1, IMPDH2, TMEM231, GDAP2, IL6ST, MAP4, SNPH, IFNAR2, SGCB, PIGL, RGS5, PLXNB2, FZD6, LRRC37BP1, HLA-J, NR2C2, BMAL2, CENPC, PCM1, MSANTD4, FAM228B, SNRPG, MATR3,
ADPRM
